Organism: Homo sapiens
Source: ChEA3 tissue library, osteoblast
Content: genes co-expressed with the factor in samples of this tissue

Co-expressed genes (300):
NBEAL1, MARCKS, FAM114A1, DCUN1D3, HELZ, RYK, RP11-244H3.4, UBE4B, BIVM-ERCC5, ARID5B, VWA8, TTC3, PMS2CL, PRR16, C6orf120, KCTD18, RUNX2, SS18, GCNT1, MLLT10, URI1, TBC1D23, BCLAF3, PLEKHA2, HERPUD2,
ZBTB1, ARB2A, RBMS3, LRCH3, GCC2, AGGF1, TUT4, PIAS1, RSPRY1, ECPAS, ATP5PDP4, BRAF, ZC3H11A, TMEM39A, PBLD, OMA1, SNX18, RP11-255I10.1, RPGRIP1L, KMT2E, BNC2, TJP1, VGLL3, KLHL27, GPR135,
ZDHHC20, TASOR, CALM2P2, CBR4, DTD2, FBXW8, ADAM10, MTRNR2L7, CHD2, IL13RA1, PCDHGB4, DENND4A, ZNF91, LONP2, MAGI1, FDX1P1, RPL36AP15, XPR1, ASH1L, ZMYM4, ARIH1, ZKSCAN1, CUL4B, AL109923.1, UBE4A,
TYW1, FNDC3B, CDC42EP3, CEP85L, FBXL4, EPM2AIP1, MET, GOLM2, ZNF423, TANC2, ROBO1, PTPN14, RP11-386G11.11, AKAP9, RIMKLBP2, CDH11, RNASET2, MIOS, DDX6, CHD9, PPP3CA, YTHDF3, ZNF587, ZNF236, TMEM260,
MON2, CDK13, TRAM2, IRF2BP2, UBXN2B, SEC31A, RP11-504P24.3, MBD2, BPTF, COG3, NCOR1, EEF1A1P16, NUDT4, MTMR10, NCOA2, GOLGA5, MYO1E, KRIT1, MBD5, APPBP2, ZNF436, KMT2C, ATF2, FSBP, MIDEAS,
LCA5, HNRNPA1P49, PKN2, TRIP11, SPIN1, SIKE1, USP42, HIP1, BICC1, UFL1, AASDH, OFD1, TNKS, ANKRD26, HNRNPA1P14, HMGN2P38, PPP2R3A, HERC4, AASS, ZNF800, FAM193A, RP3-507I15.1, PRRC1, AAK1, UBN2,
ZCCHC7, USO1, SPTLC1P1, MAML2, ATXN2, CNOT4, PMS2P3, ZFYVE9, SCAF8, PUM1, CCDC186, EPS15, TRAPPC11, PTEN, ERV3-1, DIDO1, FOXP1, ATG2B, AC009336.19, TBL1XR1, ATXN7, LRP2BP, DCDC2B, PCMTD1, CSNK1G3,
PAN3, ANKIB1, TRIM33, LNX2, ZNF281, PABPC1P11, RC3H1, CRIM1, DCAF6, PSD3, TCP11L1, PFN1P2, XRN1, ZNF292, COL12A1, AMOTL2, TMEM263, SATB1, AC023283.1, FECH, MYCBP2, KCTD1, GOPC, SCYL3, SLC10A7,
LRRC1, ZXDB, FGD6, USP9X, SPATA6, RP11-1012A1.4, NRP2, VMP1, STK17B, FBXO25, ARFGEF1, SLC30A7, PTP4A2, GOLGB1, IKZF2, ITSN1, FTH1P15, CCNL1, ATG14, ZNF33A, USP34, ZNF148, TXLNA, RP11-568K15.1, ZNF638,
RASSF9, PRKCI, RP11-212D19.4, SNTB2, ZBTB41, UGGT1, ZZZ3, BRD10, VEZT, EML4, RWDD4P2, RPL3P4, CTB-63M22.1, CCDC6, FOXO3, EEF1A1P5, TAF1, PRDM16, BBS9, RPS26P34, HIF1A, USF3, PTPN13, RP11-1264N5.1, GK5,
SOS1, SMAD4, KIZ, CCDC144CP, CTB-75G16.1, RLIM, ALDH6A1, BTBD8, PHF20L1, CDC42BPA, AGPAT3, DYM, RPL18AP3, RP11-1023L17.1, NBR1, RP11-274B21.1, DENND4C, TBC1D5, RP11-211G3.2, BBX, BCKDHB, CDK14, PPP1R14BP3, FBXL20, TUT7,
ASNSP4, HMGN2P23, RP11-481E4.1, RALBP1, ZNF280C, ZNF708, CKS1BP3, RP11-681N23.1, KLF7, TBCK, KDM4C, ZMYM2, MTND2P9, SNX30, ATMIN, TENT4B, NAIP, RP11-71C5.2, SNX25, RPS20P22, PIK3C2A, CLASP1, RHOT1P3, UBE3A, MIA2

Transcription factor: MBNL2 (muscleblind like splicing regulator 2)
